Organism: Homo sapiens
Source: Enrichr library DisGeNET
Set type: genes associated with a disease
Resource: https://www.disgenet.org

Genes (51):
ATP7B, LRP5, RET, WDR19, ATP6V0A2, COL5A1, NSDHL, EFEMP2, RIN2, MED12, KMT2D, CBL, PPP2R1A, CREBBP, GNE, GAN, VPS13B, BGN, NOTCH3, COL1A1, PLOD1, IL1RAPL1, SON, FLNA, EP300,
TGFB3, OCRL, CDK13, CUL7, RMRP, TNXB, CHAMP1, KANSL1, KDM6A, PTEN, COL3A1, STAT3, COLEC11, FBN1, COL12A1, SLC6A8, ALDH18A1, GRIN2B, BCL11A, FKBP14, PPP1CB, C1S, ORC4, CFL2, COL11A1,
PYCR1

Set: Range of joint movement increased
